GSK3A (glycogen synthase kinase 3 alpha)
Homo sapiens, KEA3, Cheng.PPI library

Content: binding partners compiled by Cheng and colleagues

Interacting proteins (32):
- AKT1 (AKT serine/threonine kinase 1)
- AXIN1 (axin 1)
- BCL3 (BCL3 transcription coactivator)
- BICD1 (BICD cargo adaptor 1)
- CREM (cAMP responsive element modulator)
- DEAF1 (DEAF1 transcription factor)
- EBNA1BP2 (EBNA1 binding protein 2)
- EIF2B5 (eukaryotic translation initiation factor 2B subunit epsilon)
- GSKIP (GSK3B interacting protein)
- HDAC6 (histone deacetylase 6)
- HSF1 (heat shock transcription factor 1)
- KRABD3 (KRAB domain containing 3)
- LRSAM1 (leucine rich repeat and sterile alpha motif containing 1)
- MAP3K11 (mitogen-activated protein kinase kinase kinase 11)
- MAPT (microtubule associated protein tau)
- MCL1 (MCL1 apoptosis regulator, BCL2 family member)
- MYC (MYC proto-oncogene, bHLH transcription factor)
- NBR1 (NBR1 autophagy cargo receptor)
- PRKACA (protein kinase cAMP-activated catalytic subunit alpha)
- PRKCA (protein kinase C alpha)
- PRKCB (protein kinase C beta)
- PRKCD (protein kinase C delta)
- PRKCG (protein kinase C gamma)
- PRKCZ (protein kinase C zeta)
- PRKD3 (protein kinase D3)
- PXN (paxillin)
- SGK1 (serum/glucocorticoid regulated kinase 1)
- SGK3 (serum/glucocorticoid regulated kinase family member 3)
- SPG21 (SPG21 abhydrolase domain containing, maspardin)
- SPICE1 (spindle and centriole associated protein 1)
- VTA1 (vesicle trafficking 1)
- YWHAG (tyrosine 3-monooxygenase/tryptophan 5-monooxygenase activation protein gamma)
